platelet aggregation
Mus musculus, Gene Ontology annotations

The adhesion of one platelet to one or more other platelets via adhesion molecules.

Identifier: GO:0070527
Synonyms: blood platelet aggregation
Parent terms: is a homotypic cell-cell adhesion; part of platelet activation
Aspect: biological process
Evidence codes: IBA biological aspect of ancestor; IDA direct assay; IEA electronic annotation; IMP mutant phenotype; ISO sequence orthology; ISS sequence or structural similarity

Genes annotated directly (37):
- Itgb3 (integrin beta 3): acts upstream of or within, IMP PMID:28576878 | involved in, IBA; IEA; ISO
- Fgg (fibrinogen gamma chain): involved in, IBA; ISO
- Rap2b (RAP2B, member of RAS oncogene family): involved in, IEA; ISO
- Pdia4 (protein disulfide isomerase associated 4): acts upstream of or within, IMP PMID:28576878 | involved in, IEA
- Fga (fibrinogen alpha chain): involved in, IBA; ISO
- F2rl3 (F2R like thrombin or trypsin receptor 3): acts upstream of or within, IDA PMID:28032533
- Gata1 (GATA binding protein 1): involved in, IMP PMID:15701726; IEA; ISO
- Tspan9 (tetraspanin 9): acts upstream of or within, IMP PMID:28032533
- Slc7a11 (solute carrier family 7 (cationic amino acid transporter, y+ system), member 11): acts upstream of or within, IMP PMID:8699821
- P2ry12 (purinergic receptor P2Y, G-protein coupled 12): involved in, ISS; IEA; ISO
- Mmrn1 (multimerin 1): involved in, IMP PMID:33179420
- Fgb (fibrinogen beta chain): involved in, IBA; IEA; ISO
- Ptpn6 (protein tyrosine phosphatase, non-receptor type 6): acts upstream of or within, IMP PMID:23509158
- Tspan32 (tetraspanin 32): acts upstream of or within, IMP PMID:16720835
- Slc6a4 (solute carrier family 6 (neurotransmitter transporter, serotonin), member 4): involved in, IMP PMID:18317590
- Entpd1 (ectonucleoside triphosphate diphosphohydrolase 1): involved in, ISS; IEA; ISO
- Fermt3 (fermitin family member 3): involved in, IMP PMID:18278053; IBA
- Gp6 (glycoprotein 6 platelet): acts upstream of or within, IDA PMID:28032533 | involved in, ISO; IEA
- Stxbp3 (syntaxin binding protein 3): involved in, IEA; ISO
- Bloc1s4 (biogenesis of lysosomal organelles complex-1, subunit 4, cappuccino): acts upstream of or within, IMP PMID:11110696 | involved in, IBA
- Tyro3 (TYRO3 protein tyrosine kinase 3): involved in, IMP PMID:20546121; IBA
- Plek (pleckstrin): involved in, IMP PMID:19190246
- Gnas (GNAS complex locus): involved in, ISO
- Pdgfra (platelet derived growth factor receptor, alpha polypeptide): involved in, ISS; IEA; ISO
- Pear1 (platelet endothelial aggregation receptor 1): involved in, IDA PMID:27614188
- Ppia (peptidylprolyl isomerase A): involved in, IMP PMID:24429998
- Cfh (complement component factor h): acts upstream of or within, IMP PMID:28057640
- Gla (galactosidase, alpha): involved in, ISO
- Pdia2 (protein disulfide isomerase associated 2): acts upstream of or within, IMP PMID:28576878
- Pip5k1c (phosphatidylinositol-4-phosphate 5-kinase, type 1 gamma): acts upstream of or within, IMP PMID:23372168
- Wnt3a (WNT family member 3A): acts upstream of or within, IDA PMID:19901330
- Tubb1 (tubulin, beta 1 class VI): involved in, IMP PMID:30446499
- Ubash3b (ubiquitin associated and SH3 domain containing, B): acts upstream of or within, IMP PMID:27609517 | involved in, IBA
- Stxbp1 (syntaxin binding protein 1): involved in, ISO
- Pdia6 (protein disulfide isomerase associated 6): involved in, ISS
- Pdia3 (protein disulfide isomerase associated 3): acts upstream of or within, IMP PMID:28576878 | involved in, IEA
- Comp (cartilage oligomeric matrix protein): acts upstream of or within, IMP PMID:26045608

Shown not to apply (1):
- Ubash3a (ubiquitin associated and SH3 domain containing, A): acts upstream of or within, IMP PMID:27609517
